Organism: Homo sapiens
Source: Enrichr library Rummagene transcription factors
Set type: gene sets mined from supplementary tables of open-access papers
Resource: https://rummagene.com/

Genes (107):
CCDC3 LPCAT1 SOCS2 PSG8 C3 VDR ELOVL5 EDF1 DGKZ DGAT2 PSG6 CAPN2 TSPO MBTPS1 STAR TBL1XR1 MTMR2 AKR1C4 SREBF1 SNCA P2RY12 SCD HDAC3 MTMR9 RGN
PLPP1 CCL19 SLA2 LMF1 PSG4 ORMDL1 SC5D PLA2G6 SOD1 SULT2A1 VAV2 ZP3 CD19 ADIPOQ NR1H2 ADIPOR2 RORC ELOVL6 SMARCD3 RORA CAV1 FAM3A SOCS1 PSG7 SNAI1
CEACAM6 SOCS6 BMP6 HELZ2 TGFB1 PEX11A BMP5 PIK3R3 BRCA1 TBL1Y BMP2 AKR1C2 SMPD2 TBL1X MTMR1 SP1 CHD9 PSG3 MTMR3 PSG9 PSG1 LONP2 TM7SF2 ARV1 SQLE
CCKBR CEACAM7 STAT5B BCL11B THRSP SREBF2 NOD2 KLF4 SLC45A3 NR4A3 AKR1C1 TWIST1 PSAPL1 SF1 SNAI2 SOCS3 CEACAM1 NSMAF OPA3 NCOA1 TNFRSF1A PANK2 CEACAM5 SRC RXRA
AKR1C3 MTMR4 IRS2 TNF CCL21 TXNRD1 TEK

Set: PMC8351524-CTM2-11-e522-s024.docx-0-REST REST
Study: PMC8351524
